Organism: Homo sapiens
Source: ChEA3 tissue library, innate immunity
Content: genes co-expressed with the factor in samples of this tissue

Co-expressed genes (300):
PPFIA2 EBF2 RUNX1T1 KIF21A EBF3 RAB3C SOX11 CTNND2 DCX FNBP1L RBFOX1 MAP6 ROBO2 NRXN1 TMEFF1 CHL1 IRX2 TMEM178B TUBB2B RCOR2 PAK3 CACNA2D1 NOL4 ADGRB3 ZIC1
CASK NREP KIF3A NMNAT2 TMEM35A GNG2 GRIA4 RBFOX2 POU4F1 SIX2 KIAA0408 GOLGA2P10 DPYSL3 DIRAS1 GRIA3 HTATSF1 GRIA2 PFN2 DLG2 RGMB SLC17A6 PCP4L1 NSG2 NUDT11 KIF5C
FAM171A1 MAP2 ELAVL2 MTURN REEP1 BNIP3 EN1 SOBP TCAF1 RP3-403A15.5 NAPB SCHIP1 TUB MORN4 ELAVL4 SNAP91 CNTN1 B3GALNT1 FEZ1 NOVA1 CD24 SERTAD4 STOX2 SCN3B CXADR
KCNQ2 MAPK10 ASXL3 GPM6B ST8SIA2 FGF11 NCAN FIBIN PNMA2 POU3F2 KIAA1549L WNT7A MYT1L NAP1L3 MAGI3 MAGI1 SOX4 PAK5 ARFGEF3 POU3F4 NYAP1 KIF5A GRIN2B IRX1 HSDL1
SEMA6A ADCY1 PKIA ARHGAP21 NFIA FLRT3 POU3F3 CSRNP3 PRR36 ENO2 CRMP1 ZNF536 PEG3 TRIM2 DACH1 LMTK3 KIF26B THSD7A TTC3 SLC35F1 AGAP1 CLVS2 KIAA1549 NTM SYT13
ANK2 CTNNA2 LRATD1 ABI2 NPAS3 PPP1R3C CBX1 DPP10 CDH2 TCEAL2 CADPS RP11-382A20.3 VANGL2 DDAH1 SEPTIN3 MAP9 NHLH2 USP22 PTPRD GRIA1 STMN2 KIF3C SOX9 NDRG4 ZNF608
DZIP1 AUTS2 GPR161 KLC1 NBEA NUDT10 RAB6B NEO1 LRRC7 RCN2 RGS8 RFX4 CDK5R1 TFAP2B NRG3 CACHD1 CASTOR3P NFIB MN1 TMEM132C AKAP6 SOX1 FHOD3 WNK3 SCD5
WNT3 DCLK2 ROBO1 CNTN4 GPM6A SCN3A DIRAS3 PDZRN3 CALB2 EFNB3 MYH10 BCL11B ZIC2 PGAP4 PSD2 CPLX2 SYT1 LMX1B PPP1R9A KLHDC8A CRISPLD1 NUDT3 ZNF711 PCDHGB7 ADCYAP1
PPP2R2B UNC5D EGLN1 ARK2C PHYHIPL PJA1 PTN MBOAT2 SCAMP1 ELFN2 CASD1 DLG3 DCLK1 NOVA2 ST8SIA1 TSPAN5 CRB2 RCN1 APP GPRASP1 HABP4 NOS1AP NADK2 INA MAP1B
SLAIN1 NEUROG2 CFDP1 ADCYAP1R1 ADGRL3 RUFY3 MYEF2 ZIC3 SV2A SNCAIP PAX3 BEX1 MDGA1 PCDH10 CCDC184 GNAO1 FAT3 TCEAL4 GPC2 TMEM47 STMN4 PIP4K2B SPTBN1 MCF2L PHF21B
SYT4 SHC3 LRRC4C PGAP1 DPYSL5 CACNG8 UNC13A SEZ6L MEGF10 MAPT IGSF3 UBE2QL1 APLP1 RAB9B NXPH4 ST6GAL2 ZIC4 MPP2 CHD5 ELMOD1 MSL1 SCN2A PARD3B SDK1 TRIM9
PAM SYT11 NLGN3 PNMA8A TMTC4 SLC16A14 TUBB4A FSTL5 ARHGEF25 NR2F2 LRP4 PPFIA4 EPB41L4B TENM2 SBK1 KAZN PLPPR4 AKT3 TAGLN3 BSN KCNQ3 LRCH2 LRIG1 SORBS1 TRIM67

Transcription factor: NEUROD6 (neuronal differentiation 6)
